# abnormal dishabituation

Organism: Mus musculus
Source: Mouse Genome Informatics, Mammalian Phenotype annotations of single-gene genotypes

anomaly in the process in which there is a temporary recovery of response to a stimulus when a novel stimulus is added

Genes whose perturbation gives this phenotype (1):
- Bace1 (beta-site APP cleaving enzyme 1): Bace1<tm1Pcw>/Bace1<tm1Pcw> PMID:18385378

Identifier: MP:0011619
Parent terms: is a abnormal nonassociative learning
